Organism: Homo sapiens
Source: ChEA3 tissue library, colon
Content: genes co-expressed with the factor in samples of this tissue

Co-expressed genes (300):
TAB3, SCAF11, ZNF808, ZNF320, NPHP3, HELZ, ZNF264, ZNF525, BAZ2B, ARFGEF1, ZNF605, HECTD4, ZNF83, NPIPB4, ZNF514, MON2, SECISBP2L, UBN2, ZFC3H1, LRRC37A2, POGZ, CHD9, ZNF587, DGKH, GON4L,
SOS1, ZBTB37, NHLRC3, PAN3, DMTF1, ZNF33A, ZNF652, RSRP1, ZNF701, AAK1, ZNF224, ZNF432, RABGAP1L, N4BP2L2, EP400P1, TFDP2, PRKAA1, SMG1, ARID1B, RUFY3, INO80D, RICTOR, KMT2A, RCOR3, SPG11,
KMT2E, KLHDC2, MRTFB, MYSM1, ZNF841, NKTR, VPS13C, USF3, SKIC3, GOLGA2P5, PEAK1, ENOSF1, PLCE1, GK5, PRKCA, SEPSECS, PBX1, ATF7IP, ZNF141, MPV17L, KANSL1, PNISR, PPARA, TMEM65, BOD1L1,
MDM4, ZNF91, ULK2, SANBR, SYTL2, ZNF28, SETD2, EPM2AIP1, USP54, TSC1, CACNB2, HOOK3, ITSN2, ZFP30, PLA2R1, ZNF326, RORA, ZNF780B, RSF1, ANKRD12, NCOR1, FRYL, INTS3, BLTP1, LRCH3,
BRWD3, BRD10, DNAJC13, INTS6, BIRC6, FBXL4, ZFP14, DIP2A, PLEKHH2, ZNF772, ZNF260, EVI5, KMT2C, RGPD6, GOLGA6L9, NSD3, TEP1, CTD-2245F17.3, ASH1L, PCMTD1, AFDN, MIGA1, SBF2, MAPKAPK5, ZNF611,
EP300, ZNF529, ZNF549, CH17-472G23.4, MACF1, LRRFIP1, CFAP44, ZNF814, KAT6B, FAM193A, ALPK1, DMXL2, SLC25A16, VPS13D, ZNF570, TTC28, ZNF140, ANKHD1, CBR4, XRN1, EEF2K, TRIM52, GAB1, ANGEL2, BPTF,
WDR59, CYP20A1, ZNF33B, DMXL1, RALGAPA2, RRN3P1, ACOT11, ZNF175, PELI2, ZNF816, SON, SECISBP2, FBXO38, USP24, JMJD1C, MKLN1, ZC3H6, UBR4, CEP162, NIPBL, USP34, ZNF117, UBR2, KCNE4, FNBP4,
ZNF875, ZMYND8, FOXO3, DUSP19, ATXN2, LRIG2, AKAP13, SPPL2A, NPEPPS, GPALPP1, GGNBP2, XIAP, DDX17, ZNF540, TRIM66, NR2C2, GTF2IRD2B, ZNF737, FBXL20, CLMN, MYO9A, DAAM1, GTF2IRD2, ELMOD3, SLC35A3,
ERBIN, PLEKHM3, INPP4B, NCOA6, EIF4G3, ATOSA, ZNF528, ZNF44, CNOT2, PPM1B, RC3H1, LCOR, POLK, HERC2P9, TNRC6B, SP100, PAG1, CBLB, APAF1, CTNND1, ARNT, ZNF84, CPLANE1, RNF217, DMAC2L,
WDR7, GPCPD1, TRIM56, PTPRK, HERC1, TTC39B, PGGT1B, FBXO11, DAPK2, AKAP9, RP11-488L18.4, NHLRC2, DNAJC16, UNC79, ZBTB38, CERT1, ABCA5, ZDHHC17, PHKB, ABCA10, CYP3A5, ZNF248, RNF115, CHMP1B2P, SLC30A4,
DENND6A, DPY19L3, PIK3C3, DPY19L2P2, CLIP1, BRWD1, SETD5, ZNF506, ATM, IPO5P1, DTWD1, ZNF566, ZKSCAN1, ATP8A1, SIRT5, WDR26, NF1, ACAD11, ZNF548, LPP, PLEKHA5, SLC19A3, CATSPER2, ZNF462, CENPC,
ANK3, SZT2, KDM4C, SYNE2, STEAP2, ZFAND4, ZC3H7A, PLD1, PARP6, EML4, EPS15, NFAT5, NBPF11, PDK1, SUPT20H, SHPRH, LRRTM2, LPAR6, SIK2, ZNF571, TACC2, PCSK7, BICRAL, PLEKHM1, ACACB

Transcription factor: ZNF160 (zinc finger protein 160)
